ZNF541 (zinc finger protein 541)
Homo sapiens, ChEA3 tissue library, endocrine glands

Content: genes co-expressed with the factor in samples of this tissue

Co-expressed genes (300):
SPINK13, CTRB1, MRPL16, RP9P, TPRX1, FGFR4, AQP11, KLF2P2, AP000349.1, AP000349.2, MEIG1, SPDYE21, HNRNPKP3, CTRB2, PRCD, MON1A, ZNF536, EIF3LP3, AMHR2, NMRAL1, CICP12, RPL5P4, DUSP9, DLK1, ATXN7L2,
CTB-47B8.5, PRELID1P4, EMC9, TRAPPC5, TNNI3, RP11-163E9.1, CTD-2518G19.1, RPL7P59, RP11-166N6.1, MTRF1, MEIOSIN, RP11-368M16.3, TGM5, RPL12P11, PDE6C, EBP, MED28P8, SMIM35, ANKRD39, CD72, UBA52P6, GSTZ1, CBLN3, RPL7AP7, APOA1,
RP3-486D24.1, BIRC7, RPL7P37, WNT11, PSMA3, SNCG, ACTG1P22, AC144838.3, DDX55P1, SCARB1, SERBP1P1, NDUFC1, TBC1D3D, TRIM74, ACP2, SLC44A3, RP11-377D9.1, RP11-90H3.2, ACAT2, RPL21P132, RPL9P5, COMT, ZFP57, CH17-39B16.1, TSFM,
CTD-3193K9.1, IGDCC4, RBMX2P3, RPL27AP5, SIGLEC11, RP11-546B8.5, RPSAP1, RGSL1, PET117, SLC25A28, RP11-690G19.4, PLAGL1, INHA, TMEM120A, RP11-558O12.1, CDKN1C, RP1-308E4.1, CTD-2299E8.1, SDHAP3, OR52T1P, LSS, GOLGA6L3P, SDF2, AC104534.3, MTND5P14,
EIF4A1P1, SF3A3P2, TMEM97, PSTPIP1, LRRC73, KCNMB3, CD83, RPSAP23, PIERCE1, TIMM8B, CFAP90, IL17B, RP3-340B19.2, ETFRF1, ERG28, FCF1P3, DUX4L28, ECH1, CCNE1, RBP1, RP11-228M15.1, ASH2L, IFI27L1, RP11-259P15.1, APOC1,
POR, OTOF, ESD, NDUFAF1, USH1G, MGARP, CTB-47B11.1, PTRHD1, ERHP1, HNRNPH1P3, RP11-106J23.1, TM7SF2, AC093142.2, RPL21P120, RPL32P34, RPL30P11, SYT2, PRSS35, DMAC1, HNRNPA1P13, RHOXF1P2, SYCN, TMSB4Y, MICU3, ILF2P2,
PAGE4, POU5F1P2, OR2H1, NDUFA5, LIPT2, AC005102.1, RP4-545C24.5, COQ9, RP11-498M14.2, GPR32, AKAP7, RPL19P13, NDUFB4, SKIC8, RPL18P11, NCLN, RP11-451M19.2, MED28P4, FMO8P, RP11-298A10.1, RPS3AP50, RP11-114M5.3, USP12PX, KIF1A, RAC1P4,
TYR, MCFD2P1, PDCD5P2, SIL1, TRGV7, RP11-218F4.2, LOXL3, RPL23AP88, RP11-430C1.2, ATAT1, RP11-578F21.3, RP11-963H1.1, RP11-224O19.5, RP11-293D9.2, USB1, RP11-364B14.3, RPS3AP42, PKDCC, NDUFB1, HNRNPA3P3, CLEC20A, RPL23P10, CTC-425K20.1, RP11-560I19.2, AHCYP3,
RPL12P5, RP11-453D16.1, MRAP, RP5-849L7.1, RPL23AP55, TRMT112P6, RP11-4M23.7, HIGD1AP3, RPL23AP27, HNRNPA3P11, RPS27P20, RP11-1217F2.1, AC024937.4, DALRD3, RP11-219H23.1, HNRNPCP10, RP11-484D4.3, RP11-463O9.1, MTND6P19, MTND5P21, RP11-61F5.1, GABRR2, RPL7P55, HSPE1P23, RP11-136H13.2,
AC019181.3, RP3-461P17.6, ZNF521, RP11-413E6.11, RP11-616L12.4, SNRPCP6, AC007390.4, RPL10AP5, RP11-45P15.2, CLEC18C, ATP5PBP7, RPL36AP53, RPL21P136, CICP4, PSMC1P6, RP1-212G6.4, DHH, RP11-552E4.2, SNRPGP5, SPCS2P3, SFXN4, RPS20P1, MVK, RP11-337C18.4, NR1I2,
ZAR1L, HMGN2P41, RPL30P3, SDR16C6P, ARID3C, PRDX4, RP11-141C7.3, AP1B1P1, NPM1P50, RP11-428L21.2, PYM1, MVD, BCRP4, RP11-492M23.2, RP1-249H1.3, MTCO3P11, NPTX1, RPLP2P1, RPS12P21, RP11-572F4.1, RSL24D1P11, OSTCP5, ZNF72BP, HSPE1P2, CICP18,
RPL3P13, KCNMB3P1, PRAMEF17, EPHX2, CCM2L, GSTA4, EIF2S2P3, BCAP31P1, RP11-321A17.3, CTC-432M15.3, SGSH, RP11-118F2.2, NDUFB5, PIGP, RP11-574M7.2, PCBD1, EBLN2, ATP5ME, RPL36, BORCS7, GLIPR2, ZNF771, RPL21P66, HIGD1AP14, LONP1
